MYPOP (Myb related transcription factor, partner of profilin)
Homo sapiens, ChEA3 tissue library, colon

Content: genes co-expressed with the factor in samples of this tissue

Co-expressed genes (300):
ARMC7 HRAS ZNF865 STX10 ACD SSNA1 MEN1 TSR3 NAA10 ZDHHC8 CDC34 SPOUT1 PRR14 GSK3A UCN LSM10 PAXX NOC4L OGFR FBRSL1 SCYL1 C1orf159 DCAF15 ARHGDIA UBE2J2
SARS2 CNOT3 RPS6KA4 PTDSS2 KLF16 AURKAIP1 GNB2 SELENOO CTDNEP1 MCRS1 NSUN5 TBC1D10B RFNG BAX NDOR1 MRPL38 TSEN34 ARF5 GYS1 ADPRS CLPP ATG4B TRAF2 MRPL28 SSBP4
EEFSEC SLC19A1 FAM89B AC112497.1 ATXN7L2 EXOSC4 AC002398.9 TSEN54 INTS11 MAP2K7 FZR1 POLRMT NRADDP ANAPC2 TMEM86B U2AF2 ZNF524 TALDO1 SAMD1 RPP21 GPS1 TACC3 APRT FIBP CCDC137
PHF23 PPP1R14B PPP1R35 RING1 MVB12A SLC52A2 PNKP MRPS34 FAAP100 TOMM6 FPGS PPP5C HSF1 FDX2 HGS AP2S1 ASIC3 CSNK2B BCKDK G6PD XAB2 SART1 NELFB PRR22 MROH6
TPRA1 TMEM203 PIH1D1 PSMD13 AC006011.4 PTOV1 ZACN CDC37 DPP7 TEKTIP1 BAG6 PERM1 STRN4 DHX34 CD2BP2 SLC39A3 RNF31 TRIR SLC66A1 ATAD3A YJU2 MRPL20 SF3B4 GPX1 WDR46
NACC1 IMPDH1 RRP9 ITPA SLC25A22 SLX9 TREX2 ERF TSPAN17 C11orf68 UBE2M CHMP1A CCDC124 CEMP1 SH3GL1P3 MFSD12 TMED1 SRM NPRL3 VPS37C ATP13A1 DAXX FBXL6 NCLN CRYGS
DXO CSNK1G2 RNF208 MLF2 FBL ERI3 MBOAT7 SSU72 TADA3 PUF60 BANF1 MBD3 MLLT1 PKMYT1 GTF2H4 ZNF579 ZGLP1 SAC3D1 SLC2A4RG ESS2 KPTN RAB35 PPP6R1 TEDC1 CHTF8
PNPLA6 REXO1 SNAPC4 PYGO2 WRAP73 SLC25A28 XKR8 LYG1 AMDHD2 RP11-426L16.10 RP1-228P16.1 GIT1 CRTC2 IRF3 FO538757.1 MOGS TAF1C AL513523.1 AL513523.2 SLC4A2 C1orf35 BBLN CDIPT FASTK RBM10
NUBP2 ZNHIT2 SF1 EDC4 DEF8 DAZAP1 SNRPA POLD1 NMRAL1 PTGES2 CTU2 TNIP2 MTFP1 PGP CALML6 RANGAP1 BOP1 NR2C2AP ELOF1 FITM1 TBC1D25 MTX1 BRAT1 PRELID1 SLC25A39
DYNC2I2 GET3 HMBS ZNF598 SUPT4H1 VARS1 MLST8 ARFGAP1 RP4-583P15.15 NDUFS6 STK25 TMEM259 SGTA USP21 UCKL1 POLL PYCR2 FAU FARSA CLMB ZMYND19 GPKOW WASHC1 EMD PANK4
RPS19BP1 ARMC6 SMARCB1 ATG9A LRFN1 MRPS12 PRKD2 HMG20B FHOD1 NELFA NRM EMC9 TRAF7 CLASRP RP4-583P15.14 VPS16 SETD1A PRKACA CRTC1 PSMC5 UBTD1 RNPS1 CTD-2369P2.12 DGKZ SYMPK
EGLN2 DUS1L CCDC85B THOP1 SHARPIN EMC8 SURF2 GADD45GIP1 TMEM240 EIF3G NAPRT HSFX2 MRPS2 CXXC1 SF3A2 NAT9 MRPL41 PCNX3 UCK1 ATAD3B NAT14 ARPC5L RPL9P29 GPAA1 RP11-34P13.16
